oculocutaneous albinism type IB
Rattus norvegicus, Alliance of Genome Resources disease annotations

An oculocutaneous albinism that has material basis in an autosomal recessive hypomorphic mutation of TYR on chromosome 11q14.3 with retention of some residual protein activity.

Identifier: DOID:0070095
Synonyms: albinism, yellow mutant type; OCA1B; oculocutaneous albinism type 1B; yellow albinism
Parent terms: is a digenic disease; is a Oculocutaneous Albinism Type I, Temperature-Sensitive
Evidence codes: IEA electronic annotation

Associated genes (1):
- Tyr (tyrosinase): implicated via orthology, IEA based on TYR (Hsa)
